# CTCF_fibroblast of pulmonary artery_hg19_2

Organism: Homo sapiens
Source: Harmonizome dataset ENCODE Transcription Factor Binding Site Profiles
Set type: transcription factor binding site profile
Association: gene-transcription factor binding site profile associations by binding of transcription factor near transcription start site of gene in cell line
Measurement: transcription factor DNA-binding by ChIP-seq

Genes (2165):
AKR7A2P1, DDIAS, BHLHE40, EIF4ENIF1, ABT1, DUSP14, CEMIP, DPH1, ARAP1, CARD6, ANKRD52, COPS4, DCLRE1C, ELF3, ACTN1, CALM1, DAB2, CXorf58, ATP6V1G1, ARHGDIB, ARPC5L, ART4, BOLA3-DT, CD160, ATF4,
C15orf62, ADAMTS10, CCDC86, CNTNAP4, ANAPC10, BMP6, CDH24, CD80, EVC, ACOT12, CSNK1G2, DLEC1, AFTPH, COPA, ABCB8, ETFDH, AMIGO2, ABCA8, BAIAP2L1, AXIN2, ERMARD, CNDP2, GOLM2, CDC42EP3, ERICH6,
ADAM30, BCLAF1, AGBL3, ADM, BAG2, ESCO1, EAF1, BGN, ARL8B, APOM, CSHL1, CCP110, CIDEB, ARPC1A, ARMC12, ATXN1, CRLF3, CNNM1, COMMD8, CD300LG, APOL2, DBF4, CHSY1, AHSA1, DAPK3,
SMIM29, C2CD4B, DEPDC1B, EXT1, ERGIC1, ANKRD37, CLTB, CLNS1A, ALG3, EIF2B2, CARS1, EMSY, CMAHP, ALKBH5, CCDC42, DOCK4, ASAP1, CMTM8, B3GNT2, ARIH1, C2CD5, EHD1, STUM, ERAP1, ALDH6A1,
UTP25, CBLL1, ELFN2, CCDC184, AIF1L, ERICH5, ERI2, ADGRA3, CNRIP1, CPEB2, BPI, C7orf57, CEP162, AFP, DDX5, BRK1, AZGP1P1, CTDSPL2, ARHGAP26, C1QB, DNAAF3, DOCK3, FAM241A, AMPD3, ANKRD11,
CADM2, EEF1D, AGO1, BRD4, BAP1, ARRDC3, AIP, CEACAM5, EPDR1, ANKRD26, ATG12, F2R, ARRB2, EEF2K, ADAM23, ACTC1, B3GNT7, CMC1, DCLK3, AMDHD1, EPB41L4A-AS1, ABCB6, DDX50, CPE, CISD2,
CRTC1, CCNB2, ASAH1, EIF1B, ACVR2A, CRB2, ASF1B, APOBEC1, BACH2, CFAP68, CTH, CXCR5, DTWD2, CDC42BPB, CST9, CDK13, ATP6V1F, ACTL10, DCTN2, CATIP, ESM1, DNAJC24, CGB7, CCNO, DPH2,
ATP6V0B, DPP9, AP5S1, DECR1, C14orf119, DCAF12, ESX1, CYB5A, ANXA7, BAHD1, CDK5RAP3, EMP2, CATSPERT, EML6, ECSIT, POLR1G, ADAMTS1, DDX19B, SOFU1, ACTR3, CAMK2B, DNAJC6, BTBD19, DMC1, CARM1,
CCDC159, CFAP20, ANKRD6, DEXI, BTN2A3P, CFAP97, COPE, CNKSR3, DNMT3A, S1PR3, ATM, CREB3L1, CCDC171, DLX1, ADGRG3, EXOSC2, APOBEC3F, ANGPT2, B3GAT2, CFAP90, DDX23, ARSB, NCBP3, ESR2, DLG4,
DACT1, CNOT11, C5orf15, COL4A1, TMEM266, BAZ1A, C9orf40, CASP6, ELMO3, EME2, COTL1, C3orf49, COLCA1, CNOT8, CCBE1, REX1BD, ANGEL1, CDH9, HDHD5, ACHE, LINC02870, B9D1, MAIP1, ALDH1B1, CEBPB,
CAST, LINC01621, COL12A1, CA14, ACADVL, DNLZ, ELN, CCDC149, ESS2, EOMES, CT62, BACC1, AKTIP, EXOSC4, BIRC7, EVA1C, DKK1, ARHGAP29, ADRA1D, ACBD6, ARHGAP22, CHTOP, DALRD3, CABCOCO1, ATXN7L3,
AHCYL1, CSTF2T, DHFR, AKR1C2, ENKD1, DYNLL1, ALDH3B1, CSRNP1, AMN1, BLID, DNASE1, ALOXE3, ANKRD36, CYP2A6, CYP4V2, AMMECR1L, ARPC3, DDX10, C16orf95, ANGPTL2, EGR4, CORO7, DOCK9, ENTPD4, DGKH,
DDX6, ABCE1, CENPB, CYTH3, APRT, ATP6V0E2, COL23A1, CSF1R, COX6A1, ARIH2, CAMK1G, CREB3, ACOT2, ANXA4, CXCL2, DNTTIP1, BATF3, CPT1C, CEL, FABP5, EXOSC1, CAB39, EDN2, DUS4L, ATP5F1B,
ERLIN2, CECR3, ELL3, BANP, MTNAP1, ADAMTSL5, DEAF1, DPY19L2P3, BBS12, ODAPH, CUTA, CALB2, AGAP1, CACNG7, ADRA2A, ATG101, ACTR1A, ENOPH1, C14orf132, CREBRF, CHMP6, CCDC80, ALAD, ANTXR2, ATF7IP,
ANKRD30BL, ABCD1, C8orf58, EFCAB11, CAGE1, CLN5, CACNA2D3, CPN2, GPAT4, CFAP206, BIRC2, ACBD5, ACER2, AAMP, CUL4A, ERCC4, ABHD3, EPHB3, CARD18, ADAMTSL4, C1orf56, CCT3, CCDC6, CTHRC1, CEBPG,
ABCA17P, ADAMTS8, DENND4B, ACTB, EPOR, BTN2A2, CDKL4, CCNF, CDC23, CCL8, DEPTOR, AGMAT, CARD8, CCDC71L, DNM2, APOL4, AQP7, ERC1, MRNIP, CLDN2, APBB2, XTBD1, CHST12, BLOC1S2, BORCS6,
CLPB, CNIH1, CDADC1, ANKRD2, EIF3F, EML5, CNTNAP2, E2F1, DNM1, BAZ1B, CAND1, ANKK1, ACAD10, CYSTM1, DNAJB14, EIF3G, CPNE7, CILP, DDX20, DMRTA1, EGR3, EGR2, VSIR, ARL2, CA13,
DLK2, DCTPP1, CORO1C, C1orf35, COQ6, DDX27, C9orf50, ADRA2B, ACRV1, ACSS1, BCL7C, BAD, CDC37L1, DAZAP2, AGPAT5, CEBPE, ARSA, TMEM267, C12orf57, CSK, C1orf54, CCT2, CDA, CASKIN2, CCDC97,
BMPER, DUSP7, DCC, ATOH8, COQ5, DNAH10, CDIN1, EHBP1L1, CAAP1, CENPO, ARMC10, CBY3, COL4A2, AFMID, ACOT11, EXD3, ARID5A, CLDN6, DLC1, CSPP1, DTX4, DNAJC10, CELSR3, BIRC3, ANKRD9,
DYNC1LI2, DEF8, C6orf120, CPNE1, CPEB4, CTTNBP2, ANKRD18DP, CLCN3, DYNC2H1, CHST2, ATPAF2, CPSF1, CCPG1, COL1A1, AEBP1, CD2BP2, DHRS13, ALG10, BBOX1, DNAAF2, ADAM12, AVIL, CCND1, CNPPD1, CNNM3,
ACTL8, C20orf203, EYA3, DEFB132, EIF4EBP3, CFAP73, CCDC102A, CRISPLD1, ASAP2, ADAMTS9-AS2, DRC12, DENND1C, DSN1, DPYSL5, C19orf44, AIRIM, CDKN2B, EMC9, CDAN1, AGO2, ACTR6, CPNE4, DVL1, CFLAR, STMP1,
CLDN23, CCDC150, CREB3L4, EIF1AY, ZFTRAF1, C16orf86, ATP6V1D, DHX36, CDH4, DCUN1D4, CCZ1, ATAD1, BEND6, AAK1, ECE2, CBX2, AQP10, AOC2, CWF19L2, ABCA15P, DHX38, DDX49, CEP57, ARHGEF2, ASAP1-IT1,
ASS1, CDC20, AIMP2, DISP1, ATP10D, BEND3, ATF6, DHX29, BTBD17, EIF5B, CAPZA2, CGN, CACNA2D1, CD164, EXTL2, DCP1B, C3orf18, ATG4C, DNAJC22, CCER1, CPLANE1, CDRT15P3, EFNA5, BICDL1, CFAP126,
CDK14, C4orf46, BCL2L1, EAF2, CCZ1B, CYB561D1, HROB, CAD, CA11, BICD1, BCL2, ERN1, ERH, CD55, CRH, B3GALT4, C11orf24, C19orf12, ATAD2B, ALDH7A1, CRKL, CYP27B1, DTD1, APOA1, ANAPC2,
EOGT, B3GNT9, DNAJC11, C1orf52, DCAF6, ATP8B3, TMEM121B, C15orf40, ATG16L2, AGBL5, ALPK3, AZIN2, CYC1, COPZ1, LTAP1, CCDC85B, ANKFY1, CORO2A, ANKAR, ANKH, C19orf25, CYP46A1, CLOCK, ATG16L1, C10orf88,
CES4A, DDOST, CAPRIN2, ATP11C, BRD7, DYNLL2, CATSPERG, DHX8, CKAP4, RIGI, ACP3, DESI2, CES3, ATCAY, DUSP4, CCR1, ANKRD54, EOLA2, ECI1, DDX3X, CHSY3, CCDC83, CPZ, CD1B, ARHGAP10,
BCRP2, CTNND1, DAD1, FAM241B, CDKN2A-AS1, ALG6, AMZ1, F11R, DAGLB, APOBEC3C, BARX2, BAMBI, CNTD1, EPN3, ALG10B, DLX3, EIF2A, BDNF, ANAPC7, LINC03040, ALG1L1P, BCAT1, ABCD2, BCL6B, DHRS4-AS1,
ACTR8, CITED2, BTG1, C3orf36, COX14, MYG1, CDC42EP2, ANKRD40, DPF1, CCDC144A, CNEP1R1, CDON, DAZAP1, EHD3, APMAP, CADPS2, CFAP58, CENPS-CORT, CLPX, DMKN, ANAPC4, ARHGAP19, CD72, COX4I1, DES,
DUSP10, ATF1, ACTR1B, ERO1A, AARSD1, COMMD7, ECHDC1, CUL5, CREBZF, BMPR2, AGTPBP1, ELMOD2, CFAP77, EML3, AP5M1, ENDOD1, EGFEM1P, ANKRD42, CCN1, C18orf54, BNIP1, CNOT4, CACNB3, COG2, DHTKD1,
MIR1915HG, AGRN, AXIN1, CIZ1, CFAP410, CAMTA1, CYP2R1, EPB42, CFAP97D1, CHRAC1, ATP6V0D1, BBS10, AP4E1, ADCYAP1, CIMIP6, CBFB, ASB8, DEMA1, C6orf89, BCL2L10, EPHB6, ANP32B, CENPL, ADK, ALKBH4,
ASGR1, DSEL, ACER3, ERCC6L2, EXOC5, EXPH5, ATP7B, CALCB, ATG13, TLE5, CNPY2, ATXN7L3B, EPPIN-WFDC6, EPRS1, CIRBP, BIVM, CSMD3, C11orf16, EAPP, ALPL, COG1, COL1A2, ACY1, DEFB123, CCDC39,
CDIPT, ELOVL7, BICD2, ALS2CL, ABI3BP, KCNJ5-AS1, ASCC3, CDK3, CTSC, AFG3L2, ZNF22-AS1, ARMC2, ETFB, ALKBH8, BTD, DKK2, AATF, APOA5, DRC8, DMTN, C1QTNF1, DAPK2, AFAP1L2, CSRP1, CCDC59,
ALKBH1, RTL10, BDKRB1, CYB5D1, CGRRF1, ENG, CNOT6L, ANKRD20A1, CTNNA1, B3GALNT2, DMAC2L, SLIRP-OT1, ABHD14B, EXT2, CDK17, CHMP5, EWSAT1, ABCB7, CASD1, DEDD2, EBF2, ADD2, COX11, ANKRD39, CDC34,
CDC42BPG, CASP10, C1RL-AS1, MUCL3, DLX2, EPHA1, C1QBP, CD63, COPRS, ARPC4, EPHA2, ALG9, ADPGK, CLGN, BTN2A1, CACNA1C, DMAC2, ERBB3, C1QC, B4GALT4, ADAM32, ESYT1, ANKRD18B, ALG5, CMPK2,
ADAP2, DCTD, ADNP, DHX35, CUTC, ADGRB2, ACTL6A, CDH23, CRIP3, AKR1B15, CCNE2, CASP2, ERP29, AMIGO3, ACVR1C, ADRA1B, CSNK1A1, ABHD14A-ACY1, CDC42SE1, MIDEAS, AXDND1, ELAVL3, CLUHP3, DNER, BAIAP2,
AJM1, DIP2B, ADAMTS9, AFAP1, DNAAF1, BNC2, CASK, ADAM28, ADCK5, PGCKA1, CDH11, ARHGAP4, CAPSL, BRCA1, NOCT, DYRK3, C1QL4, BRAT1, CCDC90B, PCOTH, DHRS7, WHRN, ADSS1, AZI2, DYSF,
CIMIP5, DYM, F5, DCLRE1B, DHRS12, CLIC6, ADM5, AZIN1, BTF3, CDS1, ACOT13, CNTROB, CHST13, ANTXR1, ARID1B, BECN1, EMC8, GSDME, YJU2, C4orf33, CALCOCO2, EFCAB10, CCDC18, CDKN3, ACP6,
BRPF3, AP3M1, CCDC175, COL18A1, FAAP100, C1orf21, BRPF1, DRC1, CALM2, CCN2, CCT7, DPF3, DIAPH3, ARMCX6, EPHA7, CPNE8, EGR1, BYSL, CIROZ, CIART, SAXO5, EIF2D, CMTM2, BRWD3, DGAT2,
AASDHPPT, AK9, FYB2, DPAGT1, CLDN11, EXOSC3, CHRND, ARL5C, DKC1, DGCR6, CTIF, ABHD15, POPDC1-AS1, EID2, CMC2, AGFG1, CDC42EP4, ATL1, C1QL3, ENPP1, C17orf75, HOATZ, ARPC5, CFP, CDCA4,
DGAT1, ACYP2, EFHD1, ANKRD36B, ANAPC15, CMTM6, CISD3, CASP3, CXCL12, AKAP8L, DBNDD1, COPZ2, COPS5, CCNH, ACOX1, EYA4, COMTD1, CYB561, CCNL1, ABHD17C, DEPDC7, BHMT, EMILIN1, BATF2, CIB1,
CDK18, ADGRB3, EPB41L4A, ARMC5, UQCC4, ACAD8, CRY1, AP3M2, ELK4, BPGM, DNAJB2, ANG, CCDC144CP, AAMDC, AKT1, DOCK6, CLIC4, CNTNAP1, ANKRD20A4P, C1orf220, ARHGAP20, DENR, COQ2, BCR, ADCY4,
AIPL1, DIRAS2, CDC26, ELMOD1, C8G, TMEM250, BAK1, CUX1, FA2H, FABP6, CALR3, CALB1, COQ10B, BICDL2, CCDC8, CLXN, NOPCHAP1, DEK, DDX18, CBX6, BRIX1, BAG1, ELF4, CAV1, BLOC1S5-TXNDC5,
CHEK2, DAAM1, BUB1, ARHGEF40, DGCR2, C17orf100, ELF5, ERBB2, API5, CLHC1, CCDC68, CCDC110, DPY19L1, CAMK2D, ABCA1, CCDC163, EIF2S1, DECR2, C1R, EPCIP-AS1, ARF1, DAAM2, DSC2, CCDC38, CAMK4,
COX5B, BCS1L, CDKN1C, ENO1, CHRNA1, DCAF17, BTBD7, CDKN2A, CATSPER4, CD83, BPTF, ARL15, ATP1A1, ACAA1, EIF2B5, ARL6IP6, COPG2, FAM194C, CCDC63, EFNA4, TRAPPC14, FIMP1, ABCC5, C1QL1, COL11A1,
CDK9, ATP8B2, CYP26C1, ADGRG2, CKB, ABHD18, ATP6V0C, CAP1, AKR1B1, APOBEC3B, C2CD4A, CCDC24, AQP6, FMC1, APOC3, B3GLCT, EHD2, AGPAT2, ABCC10, BNIP2, CERK, CTBP2, AIG1, CHPT1, ADRA1A,
DNM1L, BCL2L13, CFAP52, DFFB, CHRNA7, APBA1, ATP5PF, COG8, CPA1, EPM2A, ABCD4, AARS2, ARAF, APBB1, CRIM1, CDC20B, ESRRA, MIX23, CYB5R1, ENTPD7, ACTL7B, CLSTN3, CEP85, CLSPN, C2CD3,
CLSTN1, EIF4E2, COL6A2, CFAP69, ATP5F1D, ALDH5A1, CTDSPL, APBA2, CADM1, CSRNP3, ATG2A, CENATAC, ETV6, CPSF3, C1orf115, ESRP1, CD14, DCAF16, ASNSD1, CCNP, AHCY, CLUL1, KYAT1, ATP9A, BBS4,
EPHA6, CHST7, ARFGAP2, CDH13, CPEB3, ELOVL4, DDX42, BLOC1S3, CSDE1, BPIFA2, ECHDC2, TRIR, ELP3, ANO9, BRMS1, CERS1, CHRNB4, CDK20, ABHD4, ELOF1, B4GALT1, CPNE3, DRC2, DAB1, BAG3,
BDP1, ATP5F1E, RIOX1, INAVA, CDCA8, ACIN1, CDX1, CTSA, VPS35L, ACSF2, ANXA2R, CEP57L1, BMPR1A, CLASRP, PRMT2IP, ALDH1L2, AASS, DCAF13, EPB41L4B, CDKN2B-AS1, ATXN2L, ELF2, CLIP1, CAMTA2, CNTNAP3B,
CNNM2, CDC123, LINC02908, F3, EIF3I, CHMP1B, EFR3B, ATP7A, CETN3, ARPC4-TTLL3, CORO2B, ATP6V0A1, ARTN, CCNG2, CRNDE, EPN1, ANKRD44, CNTFR, COL20A1, ADAMTS6, ERBIN, ANKRD13D, ARHGEF16, EIF5A2, BRAP,
ETV7, BCL11A, ANGPT1, CXXC1, ARHGEF17, EHD4, EPPIN, BCKDHB, CDYL2, ADRM1, CHCHD10, ALMS1, BCAP31, CREBBP, ECI2, CCR10, CYREN, DSC3, CD276, AP3B1, CCDC66, ELMO1, DTWD1, DNAJA2, EIF1AD,
C16orf46, CNOT10, EMC4, BLOC1S4, EID3, ADAMTS14, DYRK2, BBIP1, DRD1, CGB2, ATP6V0E1, CRABP2, EXOG, CHCHD5, ARL10, ODAD1, CCDC117, AP1S3, ARL5A, EXD1, EXOSC6, ABLIM3, CENPV, CCDC82, ARHGAP40,
ADAM17, CD6, C2orf66, CDKN2AIP, AANAT, BEST4, CABLES2, CGB1, NAXD, ATP5MJ, CTCF, EXOC2, EIF4EBP1, CENPH, ARG2, BASP1, ARID5B, CHUK, C12orf71, ABCA3, CFAP161, EBF1, NKAPD1, SPMIP4, SGF29,
CCDC28B, CLEC12B, ACSM1, ABR, CCDC142, ANKRD20A5P, BBS9, CD8A, PAK6-AS1, CFAP418, CCNT2, ABTB2, CTNNA3, CLCF1, CENPS, BLOC1S5, ARRB1, CPED1, TEDC1, CYB5R4, CLEC14A, EFCAB12, C2orf42, ARSJ, EEF2,
EPM2AIP1, CRYBB2P1, INTS15, CFL1P1, DEFB121, SLF1, EDN1, EPHA5, DDX52, COIL, DNPH1, CECR2, ELOVL1, EVI5L, CEMP1, ASB6, DLAT, DHX9, CLYBL, COL2A1, POU2AF3, CEP350, CELF1, DARS2, CCNL2,
CAMK1D, ARPP19, DNAAF9, ANGPTL4, CASC2, CMPK1, F10, CDR2L, D2HGDH, C6orf141, AP4B1, DNMBP, CHRNE, ERMP1, CYTH4, CFAP299, RRM2, ANKRD19P, CAMLG, CSTF2, AGA, DCTN1, DIAPH1, CALCRL, ANXA6,
ADAMTS17, CRYZ, VMA22, CCDC148, BRD8, ASL, DUSP1, ACKR3, CXADR, EDIL3, CEP152, CLN3, CTDP1, ARV1, ANKLE2, EP400, ARIH2OS, COX15, CHAC2, CDC25B, DISC1, CCDC107, CBR4, BIN1, CTU1,
CHRNA5, ASB9P1, CRK, MTRES1, CFAP276, BZW1, DROSHA, CCDC144NL, IFT38, DEF6, CXXC5, ALG11, CDC14B, EFNB1, ATP5PD, DOK2, DEDD, ANKLE1, CCS, COL9A2, BANK1, A2ML1, C22orf23, AFF1, BRF2,
ARHGEF1, AKAP5, DACT3, CC2D1B, PJVK, CHEK1, COL6A4P1, COMMD2, DMAP1, DOC2GP, ADCY5, CACHD1, ARL3, BSPRY, CD82, ACSS2, DZIP3, C11orf71, POPDC1, ASNS, BICC1, CENPA, CXCL5, ABI1, ATP6V1G2,
COX7A2L, CEACAM6, DCLRE1A, ACAD11, BTG3, ARK2N, DENND1A, CIB2, EXOC7, DRD3, CDK2AP1, CCDC144BP, DUSP19, CALR, DNAH11, AKR1A1, CRYBG1, CYBRD1, ARF4, BTG2, CEACAM8, ATMIN, ELL, ACVR1, CDKN2C,
APOB, CPT2, CLASP2, CELF5, DUSP11, ETV1, CPXM1, CYP7B1, ALCAM, ADAMTS5, ARHGDIA, ALOX12P2, CMKLR1, ABHD13, CEP104, CFAP157, CDC42SE2, ARMCX5, ANGPTL5, DDAH2, CDC14A, EPC2, DMXL2, APOE, COLEC12,
CHDH, CPNE2, LINC02872, ATP5MC3, CHCHD6, APLP2, COL14A1, CHD4, C4orf36, ANLN, CTSL, BOLA3, AHNAK, CAB39L, COA1, DNAH7, CLEC11A, ALG8, CEACAM1, DSG4, ODR4, AAAS, ARSK, RAB5IF, EPHX3,
MISO1, C1orf50, CH25H, DOP1A, ATP1B3, ANKEF1, DNAJB8-AS1, CCL1, ARF6, CFAP184, CKLF-CMTM1, CMTM3, COLGALT2, ATRNL1, AVPI1, EI24, CTSO, AJAP1, EPAS1, CCDC88A, CLCNKB, AMFR, CRIP1, ADSS2, COPS8,
CRTC2, F13B, CENPF, CFAP46, CCR7, BRMS1L, CREB5, CLCN2, ADAM11, COL8A2, APH1B, CXCR4, EXO1, CASP8, BCO2, CRTC3, ARHGEF10L, ARSI, COQ10A, KNL1, AGAP11, ADAMTS3, EPHX1, CD58, LIAT1,
ANKRD13B, CLMB, BMPR1B, ATP5MG, EYA1, DIRAS3, CAPN10, EDEM2, ACKR1, CKS1B, ENO1-AS1, ATP2B4, C1GALT1, DOCK10, DCDC1, CHRM5, CTR9, DPF2, ESYT2, ERP27, CCDC180, DUSP3, LINC02210, DPP3, DHH,
BLVRB, CCNK, CETN4P, ARL6, LINC02875, ACP2, COXFA4L3, ERCC5, CAMKK2, ALDH3A2, CDK5RAP1, EPHB4, ADORA2B, DDX11, CBLN2, DHRS4L1, EIF1, CD274, ASXL2, ARID2, ARHGEF12, E2F2, BAZ2A, C21orf58, ZFTA,
ENTPD3-AS1, CFL1, DENND6B, DKKL1, DPP4, BACE1, ADAMTS12, ADAMTSL2, CD38, CORIN, ABCC4, B4GALT6, DUSP18, CACYBP, ACADSB, BHLHE41, DDX55, ARL4A, CDH2, APBA3, ERMN, ALK, CSNK1G1, ANKRD13C, CRYM,
AOX1, COX20, C1RL, C18orf32, AMER1, CXorf66, DGKA, BCL2L11, CARNMT1, B3GAT3, CSNK2A2, CDCA7L, CIAO1, CCNJ, ADAM15, ANKRD46, COL5A1, CYP26A1, EFCAB7, C12orf56, C20orf96, CNST, EFCAB13, ANXA11, ANKRD17,
DIAPH2, DHODH, RBIS, CAPN1, ANP32E, VPS50, DCAF15, CENPN, ARHGAP12, CNPY1, ARFRP1, DEGS1, ARID4B, CCDC88C, CAPG, ADAMTS7, ABHD8, ACAP3, CEBPD, ANKS6, CDC7, DUSP5, E4F1, CCT6A3P, ANO5,
CDK8, ANKRD31, ANKRD18A, CMTM4, APOC1, BRINP3, DPP8, ACAT1, CDC40, ALDH1A2, COLEC11, CCDC69, CSE1L, DHX34, ASF1A, CDV3, DRG2, DTL, ACOT7, BTC, DDAH1, CCDC88B, ADAMTS2, EXTL3, ATP6V1B2,
EPB41L2, CSH2, EIF4E, ACSL3, LINC02716, CFLAR-AS1, BANF1, DDHD1, ANAPC1, CAPN7, ARF3, CYP1B1, ANAPC5, CLTA, EFNB2, EIF3J, AMACR, CTNS, COL13A1, ANKRD10, CHP1, DLL4, CBX4, ADORA1, ABCB10,
CTCFL, ANO6, ASAP3, ARHGAP5-AS1, CCNDBP1, CISH, C5orf22, ELFN1, CHGB, AHSG, ADSL, ELL2, EXOC8, AP3S1, APOO, EGLN2, B4GALT7, EIF4A1, EPHB2, CREG2, ANXA5, BTG4, DCTN6, CATSPERD, CEP135,
PIERCE1, ARFIP1, CRCP, DAPK1, ACP1, ARHGAP19-SLIT1, ARF5, APLF, EIF2B4, CRAT, CITED4, AQR, CMTR2, ADAMTS15, BOD1, ARID1A, CORO7-PAM16, ADAMTS19, ENC1, ATP6V0CP3, BCAR3, MIR646HG, ALDH9A1, BICDL3P, MEIOC,
ARHGAP6, CDC42BPA, CNNM4, BCAP29, COL22A1, EDAR, CCDC73, CCDC85A, DAB2IP, CDC42, CRY2, DPH7, COL8A1, CERCAM, COPS7B, BCL11B, CCR5, ABHD14A, ELP6, ARC, CPS1-IT1, CHD3, ANKRD45, ACACA, COG6,
AP1G2, BMP1, CC2D2B, EXOSC8, B3GALT6, ANKIB1, BTBD8, DCAF5, DDI2, EID2B, BCAS4, CHST11, ETS2, CBL, BBS5, AKAP1, CEP126, DAGLA, CSF3, DDX21, DUSP12, ASPHD1, CCDC9B, CHLSN, EIF2S3,
ATAD2, ATP5MC2, AADAT, ALKBH2, CCDC124, CHCHD4, CDS2, DNAJC15, BDH2, DUSP28, ADGRL2, CBX3, BOLL, BNIP3, EPC1, BOD1L1, ODAD3, COA3, ACTR3B, CREB3L2, CCDC7, EVC2, COL26A1, BCL2L12, CHD9,
ANKRD50, DUSP16, AQP3, ANO3, CDC73, AGBL1, ATF5, ADPRM, BLM, ARL6IP1, ATP6V1A, AP1AR, AP2A2, BTBD1, EARS2, C2CD2, DDX46, EPHX4, DPYSL3, CCSER2, ESPN, DCXR, DDX47, CFAP210, DDR2,
DUSP23, E2F3, BRI3BP, APOBEC3G, ATP2A2, C1S, CAPZA1, CASP7, EIF3E, CYP20A1, EPS8, ANKRD53, BTF3L4, ASCL2, CDC37, CEP70, EMID1, TEX55, ERLIN1, ACBD4, B4GALNT1, BRAF, ACTA2, ATP1B1, ARHGAP27,
C3orf52, CHD1L, ADCK1, C11orf86, CSF1, CEP44, ESPL1, BTBD18, DPH3, EP300, CD209, DENND2C, ADAP1, ALDOC, CYP51A1, DNPEP, DISP2, ATOH7, ADISSP, EFEMP2, APLN, CIRBP-AS1, CMSS1, DLEU1, CKLF,
IL40, C1orf174, B2M, CCL27, C12orf42, CSRP2, ADPRS, EPHB1, DET1, CRACR2A, CMIP, CYP2D6, COG3, COL21A1, CTXN1, DLL3, CELF2, DIRC3, BBS1, COX6C, ADGRE2, COG5, COL5A2, CTTNBP2NL, DNAI7,
CAPN5, ACCS, DPEP3, CCNI2, CFAP95, CEBPA, COX8A, ACBD7, F2RL1, COMMD6, CCDC127, CREM, ABCA2, DPH6, COL19A1, ADAM9, TSPOAP1, AADACL4, CCNT1, ALDH16A1, CRIPT, CLMP, CDH22, DEPP1, CCNB1IP1,
CARD9, ARL2-SNX15, EEA1, AURKAIP1, CARINH, EPHA4, CPNE5, ASTL, ADCY1, A4GALT, CACNA1S, ASIC1, DIPK2A, CSTF3, LINC02902, C9orf163, ALG2, BDNF-AS, ESAM, CREB1, CDC42EP1, CTPS1, CD44, COBLL1, AVPR1A,
DGKD, AKAP12, CCNYL1, ATN1, CKAP2, SPACDR, ATL3, ABCA4, CENPM, ANXA2P2, CCNA2, ADIRF, GON7, ERCC6, CCDC47, EPO, CHRM1, CRELD1, ENTPD6, ARL2BP, ABTB3, ARHGAP42, LINC02913, CEND1, DUT,
CYP3A7, C9orf72, CEP95, DDIT4, ATE1, AGAP3, ATP8A1, CASP9, CXCL3, ARMH1, CCDC178, CEACAM3, ADRB3, ATXN3, DHRS4, CEP120, COL16A1, ARHGAP11A, C8orf82, CD22, CYTL1, CHD2, ARHGEF39, DOCK5, CHCT1,
CNN3, ATP5ME, ENDOG, ARHGAP5, CNTN5, EGFR, DUSP13B, CHAF1A, BHLHA9, ANKMY1, ENOX1, CRBN, CHRNA3, ARMCX5-GPRASP2, ERVK13-1, ADAMTS16, CYTH1, AAA1, DEPDC1, CCDC87, ABCC1, DNAJC16, BUB3, BIK, MACIR,
DDHD2, C15orf61, ENOSF1, DENND3, GRK2, ALG13, CD200, CIMIP2C, DBIL5P, CCDC43, ELOVL2, AJUBA, TRMO, APAF1, CA2, EZH1, COX7B, DBP, AK3, COL27A1, BACE2, CLU, DZIP1L, ATXN7L1, CHMP4A,
CWC27, CLDN1, DDB1, CCDC40, DDX60, BCAM, APP, CTRL, CASKIN1, ATL2, ATG3, ABHD5, ANKRD63, BMF, BCAT2
